Organism: Homo sapiens
Source: DISEASES (Jensen lab), knowledge channel; confidence from 1 to 5

Genes annotated directly (3):
- PSENEN (presenilin enhancer, gamma-secretase subunit): confidence 5, MedlinePlus
- NCSTN (nicastrin): confidence 5, MedlinePlus
- PSEN1 (presenilin 1): confidence 5, MedlinePlus

Term: ICD10:L732
